GO term: endoplasmic reticulum membrane (part 2 of 2)
Species: Homo sapiens
Database: Gene Ontology annotations
Description: The lipid bilayer surrounding the endoplasmic reticulum.
Identifier: GO:0005789
Synonyms: ER membrane
Parent terms: is a organelle membrane; part of nuclear outer membrane-endoplasmic reticulum membrane network; part of endoplasmic reticulum subcompartment
Child terms with annotated genes: glycosylphosphatidylinositol-N-acetylglucosaminyltransferase (GPI-GnT) complex (7); ER ubiquitin ligase complex (8); signal peptidase complex (6); oligosaccharyltransferase complex (13); fatty acid elongase complex (2); rough endoplasmic reticulum membrane (31); smooth endoplasmic reticulum membrane (10); dolichyl-phosphate-mannose-protein mannosyltransferase complex (2); SREBP-SCAP-Insig complex (5); sarcoplasmic reticulum membrane (45); VCP-NPL4-UFD1 AAA ATPase complex (9); Derlin-1-VIMP complex (2); Derlin-1 retrotranslocation complex (8); extrinsic component of endoplasmic reticulum membrane (1); GPI-anchor transamidase complex (5); MHC class I peptide loading complex (8); UDP-N-acetylglucosamine transferase complex (9); EMC complex (10); lumenal side of endoplasmic reticulum membrane (36); cytoplasmic side of endoplasmic reticulum membrane (38); endoplasmic reticulum tubular network membrane (5); Ire1 complex (1); perinuclear endoplasmic reticulum membrane (4); IRE1-TRAF2-ASK1 complex (4)
Aspect: cellular component
Evidence codes: EXP inferred from experiment; IBA biological aspect of ancestor; IC inferred by curator; IDA direct assay; IEA electronic annotation; IGI genetic interaction; IKR key residues; IMP mutant phenotype; IPI physical interaction; ISM sequence model; ISS sequence or structural similarity; NAS non-traceable author statement; TAS traceable author statement

Genes annotated directly, continued:
- CERS2: located in, EXP PMID:18165233; TAS; IEA
- HSD11B1: is active in, IBA | located in, IDA PMID:10497248; TAS; IEA
- COMMD10: located in, NAS PMID:34943955
- AGPAT2: is active in, IEA | located in, EXP PMID:21873652; TAS; IEA
- ARLN: is active in, IEA | located in, ISS; IEA
- ZDHHC4: located in, EXP PMID:21926431; IEA
- DAD1: located in, NAS PMID:31831667; TAS; IEA
- CANX: is active in, IBA | located in, IDA PMID:19723497; IDA PMID:20531390; EXP PMID:22314232; IDA PMID:23814182; 2 more
- SLC35A2: located in, EXP PMID:15932921; IEA
- ALG2: located in, EXP PMID:35136180; TAS; IEA
- DPM1 (dolichyl-phosphate mannosyltransferase subunit 1, catalytic): is active in, IBA | located in, IDA PMID:9724629; NAS PMID:9724629; TAS
- PNPLA6: located in, EXP PMID:15044461; TAS; IEA
- LPGAT1: located in, IMP PMID:15485873; TAS; IEA
- ATP8B3: located in, EXP PMID:20947505; IEA
- MARCHF8: located in, EXP PMID:30759391; EXP PMID:35503863; IEA
- SLC10A7: located in, EXP PMID:17628207; IEA
- CIDEB: is active in, ISS; IEA | located in, ISS; IEA
- RTN1: is active in, IBA | located in, EXP PMID:12873973; IDA PMID:17684057; TAS PMID:8833145; IEA
- VKORC1: is active in, IDA PMID:22923610 | located in, EXP PMID:16270630; EXP PMID:20978134; TAS; IEA
- MARCHF6: is active in, IBA | located in, IDA PMID:15673284; TAS; IEA
- KDELR3: located in, IDA PMID:18086916; TAS; IEA
- NOMO3: is active in, IBA | located in, EXP PMID:17261586; NAS PMID:36261522; IEA
- PNLDC1: located in, EXP PMID:27515512; IEA
- C2CD2L: located in, EXP PMID:28209843; IEA
- MTOR: located in, EXP PMID:14578359; IEA
- SMPD4: located in, EXP PMID:16517606; EXP PMID:18505924; EXP PMID:31495489; TAS; 1 more
- ITPR1 (inositol 1,4,5-trisphosphate receptor type 1): is active in, IBA | located in, IDA PMID:27108798; IDA PMID:7852357; TAS; IEA
- VPS13A: located in, IDA PMID:30093493; IDA PMID:30709847; IDA PMID:30741634; IDA PMID:32845802; 1 more
- AGPAT3: located in, EXP PMID:20537980; IDA PMID:21173190; TAS; IEA
- KCNK12: located in, IDA PMID:24163367; EXP PMID:25148687; IEA
- SPPL2C: located in, IDA PMID:16829952; EXP PMID:30733280; EXP PMID:30733281; IEA
- LPCAT1 (lysophosphatidylcholine acyltransferase 1): located in, EXP PMID:21498505; TAS; IEA
- AADAC: is active in, IBA | located in, IDA PMID:10318829; IDA PMID:15152005; IDA PMID:19339378; TAS; 1 more
- KSR1: located in, EXP PMID:20679487; IEA
- IER3IP1: is active in, IBA | located in, IDA PMID:15276200; TAS PMID:33122427; IEA
- RNF186: is active in, IBA | located in, IDA PMID:23896122; EXP PMID:34623328; IEA
- UBIAD1: is active in, IEA | located in, EXP PMID:20953171; TAS; IEA
- EGFR (epidermal growth factor receptor): located in, EXP PMID:27153536; IEA
- CREB3: located in, EXP PMID:10623756; EXP PMID:12138176; EXP PMID:18391022; IDA PMID:20091349; 2 more
- GORASP2: located in, IDA PMID:27062250; IEA
- TMEM203: located in, EXP PMID:25996873; IEA
- ZMPSTE24: is active in, IBA | located in, EXP PMID:23539603; IEA
- SLC35D1: located in, EXP PMID:11322953; TAS; IEA
- CD1D: located in, EXP PMID:11927549; IEA
- SPCS2 (signal peptidase complex subunit 2): located in, IDA PMID:34388369; TAS; ISS; IEA
- RNF19B: located in, EXP PMID:27485036; IEA
- RCE1: is active in, IBA | located in, IDA PMID:19188362; TAS; IEA
- SPCS1: located in, IDA PMID:34388369; IDA PMID:8632014; TAS; ISS; 1 more
- GET1: located in, EXP PMID:21444755; NAS PMID:32910895; IEA
- GET3: located in, NAS PMID:32910895
- ZFYVE1: located in, IDA PMID:30970241
- TMCO1 (transmembrane and coiled-coil domains 1): is active in, IBA | located in, EXP PMID:10393320; IDA PMID:27212239; NAS PMID:36261522; IEA
- YIF1B: is active in, IBA | located in, EXP PMID:26077767; IEA
- SLC37A2: is active in, IBA | located in, IDA PMID:21949678; TAS; IEA
- BECN1: located in, EXP PMID:23878393; IEA
- SELENOS: located in, IDA PMID:15215856; TAS; IEA
- ABCB9 (ATP binding cassette subfamily B member 9): located in, IDA PMID:11011155; IDA PMID:1101155; IDA PMID:15577206
- DERL2: is active in, IBA | located in, EXP PMID:15215855; IDA PMID:16449189; NAS PMID:16449189; TAS; 1 more
- COMMD6: located in, NAS PMID:34943955
- CLPTM1L: located in, IDA PMID:35344438; IEA
- TMEM63C: located in, EXP PMID:35718349; IEA
- SLC28A3: located in, EXP PMID:18827020; IEA
- SEC11C: located in, IDA PMID:34388369; TAS; ISS; IEA
- CCDC22: located in, NAS PMID:34943955
- SRPRA (SRP receptor subunit alpha): is active in, IBA | located in, TAS PMID:2827661; TAS; ISS; IEA
- OSBPL8 (oxysterol binding protein like 8): located in, EXP PMID:17991739; EXP PMID:26206935; IEA
- RETSAT: is active in, IBA | located in, ISS; IEA; ISS PMID:15358783
- UGT1A4 (UDP glucuronosyltransferase family 1 member A4): located in, NAS PMID:20610558; TAS; IEA
- CFTR: located in, IDA PMID:11707463; EXP PMID:25330774; TAS; IEA
- STX17: located in, EXP PMID:23006999; IDA PMID:23217709; IEA
- TMEM68: is active in, IDA PMID:37648867 | located in, IEA
- SDCBP: located in, EXP PMID:17081065; IEA
- PI4K2B: located in, IDA PMID:12324459; IEA
- PIGL: located in, EXP PMID:10085243; IDA PMID:14742432; TAS; IEA
- EMC4: located in, EXP PMID:22119785; NAS PMID:29242231; IDA PMID:32439656; IEA
- CHRNA7: is active in, ISS (part of urothelial cell)
- DPM2: located in, IDA PMID:16162815; TAS PMID:16280320; NAS PMID:9724629; TAS PMID:9724629; 2 more
- ATF6B: located in, IDA PMID:11256944; NAS PMID:11256944; TAS PMID:22013210; IEA
- HSD17B2: is active in, IBA | located in, IDA PMID:10385431; TAS PMID:8099587; TAS; IEA
- MBOAT7: located in, EXP PMID:23510452; EXP PMID:30959108; TAS; IEA
- MOGAT3: is active in, IBA | located in, IDA PMID:27184406; TAS; IEA
- ZDHHC1: located in, EXP PMID:16647879; IDA PMID:25299331; IEA
- DUOXA2: located in, EXP PMID:16651268; IEA
- CLSTN1: located in, EXP PMID:17332754; IEA
- RDH5: is active in, IBA | located in, IDA PMID:11675386; TAS; IEA
- XBP1: located in, EXP PMID:25239945; IDA PMID:25239945; NAS PMID:25239945; IEA
- SMIM48: located in, IDA PMID:34897904; IEA
- UGT2B28: located in, EXP PMID:11300766; IEA
- STIMATE: located in, IDA PMID:26322679; IDA PMID:26644574; IEA
- NFE2L1: located in, EXP PMID:16687406; EXP PMID:24448410; IDA PMID:24448410; EXP PMID:24998528; 2 more
- PYURF: located in, IDA PMID:16162815
- BFAR: located in, NAS PMID:21068390; EXP PMID:22566094; IEA
- HPN (hepsin): located in, IDA PMID:17918732
- SCD5: is active in, IBA | located in, IDA PMID:15907797; EXP PMID:22745828; TAS; IEA
- SAYSD1: located in, EXP PMID:36848233; IEA
- TLR9: located in, EXP PMID:14716310; TAS; IEA
- HERPUD1: is active in, IBA | located in, IDA PMID:10922362; TAS; IEA
- MMGT1: located in, EXP PMID:22119785; NAS PMID:29242231; IDA PMID:32439656; IEA
- SSR1: located in, NAS PMID:36697828; TAS; IEA
- PSEN1: located in, EXP PMID:10593990; NAS PMID:15274632; EXP PMID:8574969; EXP PMID:9738936; 1 more
- RNF13: located in, EXP PMID:18794910; EXP PMID:23378536; EXP PMID:24387786; IEA
- AGPAT1: located in, EXP PMID:21873652; EXP PMID:9461603; TAS; IEA
- ATL3: located in, IDA PMID:18270207; EXP PMID:19665976; EXP PMID:23969831; EXP PMID:24459106; 4 more
- ELOVL7: is active in, IBA | located in, EXP PMID:20937905; TAS; IEA
- BET1 (Bet1 golgi vesicular membrane trafficking protein): located in, EXP PMID:34779586; IEA
- DNAJB14: is active in, IBA | located in, EXP PMID:23018488; EXP PMID:24732912; EXP PMID:27916661; IEA
- ATP11C: located in, EXP PMID:21914794; EXP PMID:25315773; IEA
- CCDC47: is active in, IBA | located in, EXP PMID:25009997; EXP PMID:30401460; IDA PMID:32814900; IEA
- RNF26: is active in, IDA PMID:33472082 | located in, IDA PMID:25254379; IDA PMID:27368102; EXP PMID:32614325; IEA
- SELENOI: is active in, IDA PMID:28052917; IBA | located in, TAS; IEA
- HACL2: located in, IDA PMID:28289220; IEA
- ENTPD2: located in, EXP PMID:12888562; IEA
- PIGH: located in, IDA PMID:16162815; EXP PMID:8900170; TAS; IEA
- CYP2U1: located in, EXP PMID:14660610; TAS; IEA
- PSEN2: located in, NAS PMID:15274632; EXP PMID:8574969; IEA
- CERS1: located in, EXP PMID:24782409; TAS; IEA
- ERLIN1: is active in, IBA | located in, IDA PMID:16835267; IDA PMID:19240031; TAS; IEA
- ESYT3: is active in, IBA | located in, IDA PMID:23791178; EXP PMID:29469807; TAS; IEA
- KLHL41: located in, IDA PMID:24268659; IEA
- GHITM: is active in, IBA | located in, IDA PMID:25764978
- LMBR1L: located in, IDA PMID:31073040; IEA
- NAT8B (N-acetyltransferase 8B (putative, gene/pseudogene)): located in, IDA PMID:19011241; TAS; IEA
- ELOVL5: is active in, IBA; IEA | located in, EXP PMID:20937905; TAS; IEA
- SURF4: located in, EXP PMID:15308636; EXP PMID:18287528; EXP PMID:30251625; EXP PMID:33186557; 2 more
- NOMO1 (NODAL modulator 1): is active in, IBA | located in, EXP PMID:17261586; NAS PMID:36261522; IEA
- VMA21 (vacuolar ATPase assembly factor VMA21): is active in, IBA | located in, EXP PMID:23315026; IEA
- CDS1: is active in, IBA | located in, EXP PMID:25375833; EXP PMID:26946540; EXP PMID:31548309; TAS; 2 more
- SEC24C: located in, EXP PMID:10075675; EXP PMID:10329445; TAS; IEA
- RSAD2: located in, IDA PMID:19074433; TAS; IEA
- MIA2: is active in, IBA | located in, EXP PMID:21525241; EXP PMID:21807889; EXP PMID:25202031; EXP PMID:28442536; 2 more
- CDS2: is active in, IBA | located in, EXP PMID:25375833; EXP PMID:26946540; EXP PMID:31548309; IEA
- EXT2: located in, EXP PMID:10679296; IEA
- SLC27A5: is active in, IBA | located in, IDA PMID:11980911; TAS; IEA
- ALG8: is active in, IGI with UniProtKB:P40351 PMID:15235028; IBA | located in, TAS; IEA
- CPT1C: is active in, IBA | located in, EXP PMID:30135643; ISS; IEA
- RETREG1 (reticulophagy regulator 1): is active in, IBA | located in, IDA PMID:26040720; EXP PMID:35239449; TAS; IEA
- CTDNEP1: located in, IDA PMID:17420445; IEA
- DNAJB2: located in, EXP PMID:12754272; IDA PMID:12754272; IEA
- ORMDL1: located in, IDA PMID:12093374; IEA
- CALHM1: located in, EXP PMID:18585350; IEA
- RNF133: is active in, IBA | located in, EXP PMID:35831855; IEA
- TRAF3IP3: located in, IDA PMID:31390091
- IFI27: located in, EXP PMID:22427340; IEA
- COMMD5 (COMM domain containing 5): located in, NAS PMID:34943955
- SEC61G: located in, EXP PMID:36261522; IEA
- PARP16: located in, EXP PMID:23103912; IEA
- NUS1: is active in, IBA | located in, IDA PMID:19723497; EXP PMID:21572394; NAS PMID:32817466; TAS; 1 more
- SLC39A1: located in, EXP PMID:11696349; IEA
- FITM2: is active in, IBA | located in, TAS; IEA; ISS; ISS PMID:18160536
- LRRC8E: located in, IDA PMID:33139539; IEA
- REEP6: located in, EXP PMID:27889058; IEA
- SLC35B1: is active in, IBA | located in, IDA PMID:30154480; IEA
- SAR1A: located in, EXP PMID:23433038; EXP PMID:32358066; IEA
- PIGS: located in, NAS PMID:12802054; TAS; IEA
- G6PC1 (glucose-6-phosphatase catalytic subunit 1): located in, TAS PMID:10318794; NAS PMID:9497333; TAS; IEA
- LRRK2: located in, EXP PMID:16321986; EXP PMID:25201882; IEA
- BCAP31: is active in, IBA | located in, EXP PMID:31206022; EXP PMID:9334338; EXP PMID:9396746; TAS; 1 more
- RPN1: located in, NAS PMID:31831667; TAS; ISS; IEA
- SEC23A: located in, EXP PMID:8898360; TAS; IEA
- RNF170: is active in, IDA PMID:31076723 | located in, IEA
- SIK2: is active in, IDA PMID:24129571 | located in, IEA
- ATG14: located in, EXP PMID:19270696; EXP PMID:20713597; TAS; IEA
- UXS1 (UDP-glucuronate decarboxylase 1): is active in, IDA PMID:40836090 | located in, IEA
- ATP11A: located in, EXP PMID:21914794; EXP PMID:25315773; EXP PMID:25947375; IEA
- PREB: is active in, ISS; IBA | located in, TAS; ISS; IEA
- KDELR2: located in, IDA PMID:1325562; IDA PMID:18086916; TAS; IEA
- SPTSSB: located in, NAS PMID:33558761; TAS; IEA
- IRAG2: is active in, IBA | located in, IDA PMID:8021504; TAS PMID:8798562; ISS; IEA
- COMMD9 (COMM domain containing 9): located in, NAS PMID:34943955
- TMEM260: is active in, IDA PMID:37186866 | located in, IEA
- SMIM30: is active in, IBA | located in, IDA PMID:37656786; IEA
- LDAF1: located in, IDA PMID:30901948; IDA PMID:31708432; IEA
- FLVCR2: located in, IDA PMID:32973183; IEA
- ZDHHC14 (zDHHC palmitoyltransferase 14): located in, EXP PMID:16647879; IEA
- PLN: located in, EXP PMID:17241641; ISS; IEA
- LPIN1 (lipin 1): located in, EXP PMID:29765047; TAS; IEA
- HLA-G: located in, EXP PMID:11520457; IEA
- MR1: located in, EXP PMID:18068122; EXP PMID:23457030; IDA PMID:27043408; EXP PMID:32958637; 1 more
- SARAF: is active in, IBA | located in, IDA PMID:22464749; IEA
- TMEM174: located in, IDA PMID:20331980; IEA
- TMCC2 (transmembrane and coiled-coil domain family 2): located in, EXP PMID:21593558; EXP PMID:24454821; EXP PMID:30220460; IEA
- TBL2: located in, NAS PMID:25393282
- DERL1: is active in, IBA | located in, EXP PMID:15215855; IDA PMID:15215856; EXP PMID:16186509; EXP PMID:16449189; 3 more
- TBXAS1: located in, IDA PMID:8366093; TAS; IEA
- DHRS9: is active in, IBA | located in, IDA PMID:11294878; TAS; IEA
- SIGMAR1: located in, EXP PMID:10406945; IEA
- POFUT3: located in, EXP PMID:19088067; EXP PMID:39775168; TAS; IEA
- P4HTM: located in, EXP PMID:17726031; IEA
- SLC18A1: located in, EXP PMID:16326835; IDA PMID:16326835; IEA
- RAB18: located in, EXP PMID:24891604; IDA PMID:26063829; IDA PMID:37774976; TAS; 1 more
- ANXA7 (annexin A7): located in, IDA PMID:10672515
- KDSR: is active in, IBA | located in, EXP PMID:15328338; EXP PMID:19141869; TAS; IEA
- HACD2: is active in, IBA | located in, EXP PMID:15024066; EXP PMID:18554506; TAS; IEA
- GPAT4: located in, EXP PMID:18238778; TAS; IEA
- CYP2C18: located in, EXP PMID:11093772; TAS; IEA
- TMEM147 (transmembrane protein 147): is active in, IDA PMID:36044892 | located in, IDA PMID:20538592; IDA PMID:21056967; EXP PMID:32694168; NAS PMID:36261522; 1 more
- STING1: is active in, TAS PMID:33833439; IDA PMID:37832545; IBA | located in, EXP PMID:18724357; EXP PMID:19285439; IDA PMID:19433799; EXP PMID:19776740; 11 more
- SEC16A (SEC16 homolog A, endoplasmic reticulum export factor): located in, EXP PMID:17005010; IDA PMID:29300766; IEA
- ANTXR2: located in, EXP PMID:11683410; IEA
- BNIP3: is active in, IDA PMID:22505714; IBA
- MAPKAP1: located in, EXP PMID:21867682; IEA
- CASP4: located in, EXP PMID:15123740; EXP PMID:23661706; IEA
- ADIG: is active in, ISS | located in, IEA
- CYP4F22: is active in, IBA | located in, IDA PMID:26056268; TAS; IEA
- OSTC: located in, IDA PMID:21768116; NAS PMID:31831667; TAS
- VAPB: is active in, IBA | located in, IDA PMID:16227268; IDA PMID:32344433; IDA PMID:33124732; TAS; 1 more
- OST4: located in, NAS PMID:31831667; TAS; IEA
- NCLN: is active in, IBA | located in, EXP PMID:15257293; IDA PMID:20538592; NAS PMID:36261522; IEA
- SLC35B4: is active in, IBA | located in, EXP PMID:30458018; IEA
- DENND10: located in, NAS PMID:34943955
- TEX264: is active in, IBA | located in, IDA PMID:31006537; IDA PMID:31006538; IEA
- ZDHHC11: located in, EXP PMID:16647879; IEA
- ABCB6 (ATP binding cassette subfamily B member 6 (LAN blood group)): located in, EXP PMID:18279659; IDA PMID:21199866; EXP PMID:22226084; IEA
- OTULINL: located in, EXP PMID:31056421; IEA
- DERL3: is active in, IBA | located in, IDA PMID:16449189; NAS PMID:16449189; IEA
- INSIG1: is active in, IDA PMID:32322062 | located in, NAS PMID:12202038; TAS; IEA
- STEEP1: is active in, IDA PMID:32690950 | located in, IEA
- ALG11: is active in, IDA PMID:20080937; IBA | located in, TAS; IEA
- PLPP3 (phospholipid phosphatase 3): located in, EXP PMID:23591818; IEA
- SPTLC3: located in, NAS PMID:33558761; TAS; IEA
- RETREG3: located in, EXP PMID:33826365; EXP PMID:34338405; IEA
- ARV1: is active in, IEA | located in, IDA PMID:20663892; TAS; IEA
- LRRC8D: located in, EXP PMID:24782309; IEA
- ZFYVE27: located in, EXP PMID:19289470; IDA PMID:23969831; EXP PMID:24668814; IEA
- SPTSSA: located in, EXP PMID:23510452; NAS PMID:33558761; TAS; IEA
- EIF2AK3: located in, NAS PMID:11907036; NAS PMID:22013210; NAS PMID:22934019; TAS; 2 more
- ATP10B: located in, EXP PMID:25947375; IEA
- LTAP1: located in, EXP PMID:40269155; IEA
- PLD3: located in, IDA PMID:15794758; IDA PMID:22428023; IEA
- KDELR1: located in, IDA PMID:18086916; EXP PMID:30846601; IDA PMID:8392934; TAS; 1 more

Genes annotated directly: is active in, IBA | located in, IEA (17):
CLGN, ERO1B, JPH3, LMF2, FMN2, JPH1, REEP3, LMAN2, ERO1A, BCAP29, RNF180, REEP4, JPH4, MYMX, TRAM1L1, REEP2, CYB5A

Genes annotated directly: is active in, IBA (43):
A0A2R8YE69 ABHD12B ATP13A4 CALR CALR3 CHPT1 CNIH4 CTAGE1 CTAGE15 CTAGE4 CTAGE6 CTAGE8 CTAGE9 CYB561D1 DNAJC25 DPY19L4 FAIM2 FAXDC2 FMN1 GDPD1 GRINA IRGM LMAN1L MYRFL REEP1
RHBDD2 RNF175 RNF229 SEL1L2 SGMS1 SGMS2 SLC27A1 SLC27A3 SLC27A6 SLC35B2 SLC35B3 TAPT1 TEX261 TMBIM1 TRAM2 VTI1A VTI1B WASL

Genes annotated directly: located in, TAS; IEA (76):
- UGT2B17 (UDP glucuronosyltransferase family 2 member B17)
- HSD3B7 (hydroxy-delta-5-steroid dehydrogenase, 3 beta- and steroid delta-isomerase 7)
- CYP1A2 (cytochrome P450 family 1 subfamily A member 2)
- ACSL3 (acyl-CoA synthetase long chain family member 3)
- CYP2A6 (cytochrome P450 family 2 subfamily A member 6)
- CYP7A1 (cytochrome P450 family 7 subfamily A member 1)
- EXTL2 (exostosin like glycosyltransferase 2)
- CYP2R1 (cytochrome P450 family 2 subfamily R member 1)
- UNC93B1 (unc-93B1 regulator of TLR signaling)
- CYP4B1 (cytochrome P450 family 4 subfamily B member 1)
- CYP2F1 (cytochrome P450 family 2 subfamily F member 1)
- CAMK2G (calcium/calmodulin dependent protein kinase II gamma)
- FA2H (fatty acid 2-hydroxylase)
- MLEC (malectin)
- FMO2 (flavin containing dimethylaniline monoxygenase 2)
- CYP2J2 (cytochrome P450 family 2 subfamily J member 2)
- PTGS1 (prostaglandin-endoperoxide synthase 1)
- PTGES (prostaglandin E synthase)
- UGT2B15 (UDP glucuronosyltransferase family 2 member B15)
- EPHX1 (epoxide hydrolase 1)
- PEMT (phosphatidylethanolamine N-methyltransferase)
- CYP3A7 (cytochrome P450 family 3 subfamily A member 7)
- G6PC3 (glucose-6-phosphatase catalytic subunit 3)
- CAMK2A (calcium/calmodulin dependent protein kinase II alpha)
- SEC24D (SEC24 homolog D, COPII component)
- NOTCH3 (notch receptor 3)
- RDH10 (retinol dehydrogenase 10)
- CDIPT (CDP-diacylglycerol--inositol 3-phosphatidyltransferase)
- CYP2C9 (cytochrome P450 family 2 subfamily C member 9)
- TLR3 (toll like receptor 3)
- CYP3A4 (cytochrome P450 family 3 subfamily A member 4)
- CNIH1 (cornichon family member 1)
- CYP2C8 (cytochrome P450 family 2 subfamily C member 8)
- CYP2D6 (cytochrome P450 family 2 subfamily D member 6 (gene/pseudogene))
- CYB5R1 (cytochrome b5 reductase 1)
- EXTL1 (exostosin like glycosyltransferase 1)
- NOTCH1 (notch receptor 1)
- CYP7B1 (cytochrome P450 family 7 subfamily B member 1)
- CAMK2D (calcium/calmodulin dependent protein kinase II delta)
- TMED7 (transmembrane p24 trafficking protein 7)
- HLA-A (major histocompatibility complex, class I, A)
- CAMK2B (calcium/calmodulin dependent protein kinase II beta)
- SRD5A2 (steroid 5 alpha-reductase 2)
- RNF103 (ring finger protein 103)
- ALDH3A2 (aldehyde dehydrogenase 3 family member A2)
- NOTCH4 (notch receptor 4)
- TMEM129 (transmembrane protein 129, E3 ubiquitin ligase)
- SEC24A (SEC24 homolog A, COPII component)
- CYP2B6 (cytochrome P450 family 2 subfamily B member 6)
- UBE2J2 (ubiquitin conjugating enzyme E2 J2)
- STX18 (syntaxin 18)
- SEC31A (SEC31 homolog A, COPII component)
- CD4 (CD4 molecule)
- G6PC2 (glucose-6-phosphatase catalytic subunit 2)
- CYP4A11 (cytochrome P450 family 4 subfamily A member 11)
- USE1 (unconventional SNARE in the ER 1)
- IKBIP (IKBKB interacting protein)
- NOTCH2 (notch receptor 2)
- HSD3B1 (hydroxy-delta-5-steroid dehydrogenase, 3 beta- and steroid delta-isomerase 1)
- CYB5R5 (cytochrome b5 reductase 5 (putative))
- ACSL5 (acyl-CoA synthetase long chain family member 5)
- POR (cytochrome p450 oxidoreductase)
- CREB3L3 (cAMP responsive element binding protein 3 like 3)
- MGST2 (microsomal glutathione S-transferase 2)
- SRD5A1 (steroid 5 alpha-reductase 1)
- CYP3A43 (cytochrome P450 family 3 subfamily A member 43)
- TMED9 (transmembrane p24 trafficking protein 9)
- CYP2A13 (cytochrome P450 family 2 subfamily A member 13)
- CYP2C19 (cytochrome P450 family 2 subfamily C member 19)
- EXTL3 (exostosin like glycosyltransferase 3)
- CYP4F3 (cytochrome P450 family 4 subfamily F member 3)
- LRAT (lecithin retinol acyltransferase)
- CYP26A1 (cytochrome P450 family 26 subfamily A member 1)
- CYP3A5 (cytochrome P450 family 3 subfamily A member 5)
- CYB5R2 (cytochrome b5 reductase 2)
- CNIH2 (cornichon family AMPA receptor auxiliary protein 2)

Genes annotated directly: located in, ISS; IEA (83):
SEC61A2, TMEM98, UBQLN4, GIMAP1, PANX3, GRAMD4, FMO4, DST, TMEM119, SHISA3, DRD1, EIF5AL1, GBA2, ILDR2, DIO1, PHTF1, FLRT2, SLC43A1, CREB3L2, ERMP1, CLIC4, MEST, BLTP2, IHH, TMEM38B,
CLSTN2, CYP4X1, RAB2B, TMEM151B, SLN, FADS2B, SERP2, ARHGAP32, ANKS4B, FMO1, TMEM259, SLC35D3, DIPK1C, MCTP1, PLAAT3, ARL6IP5, TEX2, FLRT1, TMEM63B, SLC8A3, UGT1A5, MTDH, EDEM1, MFSD2A, TMEM86A,
SERINC1, DHH, DHRS7B, RNF145, B3GAT1, EIF5A2, DIPK1A, MOSPD1, FLRT3, YIPF7, PANX2, OTOF, FZD6, SLC36A2, TMT1B, DMPK, ERLN, TMEM109, TLCD3B, DLG1, TMEM50B, TMEM39B, ALG10, RHBDD1, ASPNAT,
LRBA, TMEM35A, YIPF5, ATG2B, CSPG5, PNPLA7, TMCO5A, KCNK2

Genes annotated directly: located in, IEA (132):
DUOXA1, POM121, UGT2A2, DIPK1B, MMP23B, ARMC10, FKBP8, CYP2A7, ERAP1, UPK3A, SCFD1, OSBPL3, TMC6, SEZ6L, TMED4, MRAP, RAB2A, GPR37, BLTP1, PAPPA-AS1, CREB3L4, PLPP7, TAPBPL, PITPNM2, UGT2B4,
TMEM106C, P2RX6, HLA-DPA1, UCHL1, PNPT1, PRKN, TMED5, FMO5, MAPK8IP1, SMIM14, HLA-DQA1, SHISA2, JSRP1, NBAS, TXNDC11, KCNA2, ALOX5AP, LCTL, SEC63, SORT1, NUP210, SHISA5, NPR1, POM121C, SEC31B,
GSG1, TMEM214, NR3C2, ERMARD, LRRC8B, TAAR1, EVA1A, PIP4K2B, AGTRAP, IL15RA, IFNGR2, PML, RASGRF2, ABCG1, SCARA3, SEZ6L2, PTGFRN, RAB9A, ERG28, RAB44, SERAC1, CARD19, FKBP2, FXYD3, HLA-C,
ZDHHC16, ABCC6, OSBPL7, PTPN5, ANKRD13C, TMEM132A, RNF43, EI24, HLA-DRB4, UBAC2, HLA-B, TRIQK, DNAJC1, HLA-DQA2, RTCB, LRRC8C, C8orf17, HLA-DQB1, DNAJC14, KPNA2, SEC22C, LRIT3, CLN8, CD74, DDN,
ABCC12, RIC3, EBPL, GABBR1, KLHL14, TMED6, ERAP2, UGT2B11, HLA-DRB5, CLN6, HLA-DQB2, SLCO1B3-SLCO1B7, CYP4A22, MRAP2, HHATL, STIM2, UGT2B10, LRRC59, CHODL, SGK1, RINT1, UGT2A1, MINAR2, ORMDL2, ERGIC2,
TOR1AIP2, FADS3, HLA-DPB1, ZFAND2B, RASGRP1, MGAT4D, JKAMP

Genes annotated directly: is active in, IBA | located in, ISS; IEA (14):
HPD, JPH2, CYB561D2, SLC71A2, GRAMD1C, GDPD3, FREY1, SLC51A, LRIT1, TMEM178A, RNF121, CH25H, DPY19L1, SELENOT

Genes annotated directly: located in, ISS (7):
- ATG9B (autophagy related 9B)
- DTNBP1 (dystrobrevin binding protein 1)
- FZD9 (frizzled class receptor 9)
- IZUMO1 (izumo sperm-oocyte fusion 1)
- MARCHF1 (membrane associated ring-CH-type finger 1)
- NDRG4 (NDRG family member 4)
- TYRO3 (TYRO3 protein tyrosine kinase)

Genes annotated directly: located in, TAS (116):
ABCA1, ABHD4, ADGRG6, ADPGK, AHCYL1, APOB, ARCN1, AREG, ATG101, ATG13, B3GALNT2, CD274, CD59, CDC42, CDH1, CDK1, CERT1, CNIH3, COPA, COPB1, COPB2, COPE, COPG1, COPG2, COPZ1,
COPZ2, CYB5B, CYB5R4, CYBA, CYBB, CYP26C1, CYP2W1, DAG1, DHRS3, DHRS4, DHRSX, DNAJB9, FAAH, FOLR1, GALNT1, GALNT2, GJA1, GJB1, GJC1, GRIN1, GRIN2A, GRIN2B, GRIN2C, GRIN2D, GRIN3A,
HDLBP, HRAS, HSD11B2, KRAS, LPIN3, MCFD2, MGLL, MGST3, NCEH1, NOX5, NRAS, OS9, PCYT1B, PCYT2, PDGFRA, PDIA5, PDIA6, PLA2G2A, PLA2G4A, PLAUR, PLCD4, PLD2, PLOD1, PLOD2, PNPLA2,
PNPLA3, PON1, PON3, PPM1L, PROS1, PTGDS, RAB1B, RAB3GAP1, RAB3GAP2, RAB6A, RAC1, RAC2, RAC3, RB1CC1, RDH14, RHOA, RHOC, RHOG, RPS27A, SBF1, SFTA3, SFTPA1, SFTPA2, SFTPB, SFTPC,
SFTPD, SGCA, SGCB, SGCD, SGCE, SGCG, SGCZ, SRXN1, STX5, TGFA, TLR8, UBA52, UBB, UBC, UGT8, ULK1

Genes annotated directly: is active in, IBA | located in, TAS; ISS; IEA (8):
- AWAT1 (acyl-CoA wax alcohol acyltransferase 1)
- AWAT2 (acyl-CoA wax alcohol acyltransferase 2)
- DOLPP1 (dolichyldiphosphatase 1)
- FDFT1 (farnesyl-diphosphate farnesyltransferase 1)
- GOSR2 (golgi SNAP receptor complex member 2)
- ITPR2 (inositol 1,4,5-trisphosphate receptor type 2)
- MBOAT4 (membrane bound ghrelin O-acyltransferase MBOAT4)
- RHBDF2 (rhomboid 5 homolog 2)

Genes annotated directly: located in, TAS; ISS; IEA (42):
MBOAT1 TMEM86B PTGIS CERS5 FMO3 CYP4F12 SERP1 CERS6 PIGW PGAP1 MBOAT2 CYP26B1 PLD1 PAFAH2 PNPLA8 PTDSS1 HMOX2 AGPAT4 CERS4 CYP2E1 PLD4 PORCN PLOD3 CYP1A1 SRPRB
TLR7 CYP46A1 DEGS2 FADS1 CYP1B1 GRIA1 DPAGT1 ALG1 CYP4F8 PITPNB CYP39A1 MGST1 PTDSS2 RDH16 CERS3 CYP8B1 SEC22B

Genes annotated directly: is active in, IEA | located in, TAS; IEA (4):
POFUT2, CYP17A1, FADS2, CYP51A1

Genes annotated directly: is active in, IBA | located in, TAS; IEA (12):
- DGAT2L6 (diacylglycerol O-acyltransferase 2 like 6)
- ALG6 (ALG6 alpha-1,3-glucosyltransferase)
- ALG9 (ALG9 alpha-1,2-mannosyltransferase)
- LPIN2 (lipin 2)
- ALG12 (ALG12 alpha-1,6-mannosyltransferase)
- POMK (protein O-mannose kinase)
- MOGAT2 (monoacylglycerol O-acyltransferase 2)
- MOGAT1 (monoacylglycerol O-acyltransferase 1)
- DHCR7 (7-dehydrocholesterol reductase)
- MSMO1 (methylsterol monooxygenase 1)
- RRBP1 (ribosome binding protein 1)
- LMF1 (lipase maturation factor 1)

Shown not to apply (9):
- UGT1A4 : located in, IKR PMID:20610558
- WDR81 (WD repeat domain 81): located in, IDA PMID:28404643
- UGT1A6 : located in, IKR PMID:20610558
- UGT1A3 : located in, IKR PMID:20610558
- UGT1A7 : located in, IKR PMID:20610558
- UGT1A8 : located in, IKR PMID:20610558
- UGT1A10 : located in, IKR PMID:20610558
- UGT1A9 : located in, IKR PMID:20610558
- UGT1A1 : located in, IKR PMID:20610558

Complexes and other annotated entities (48):
- UDP-glucuronosyltransferase 1A1 complex, UGT1A1-1 variant: located in, IDA PMID:17179145
- SREBP-SCAP-INSIG sequestering complex, INSIG2-SREBF1 variant: located in, NAS PMID:12202038
- VAPA-OSBP complex: located in, IDA PMID:12023275
- Gamma-secretase complex, APH1A-PSEN1 variant: located in, NAS PMID:15274632
- GPI-anchor transamidase complex: located in, NAS PMID:12802054
- HMG-CoA reductase complex: located in, IPI PMID:10698924
- GEL multi-spanning membrane protein insertion complex: located in, NAS PMID:36261522
- Oligosaccharyltransferase complex B, MAGT1 variant: located in, NAS PMID:31831667
- GET complex: located in, NAS PMID:32910895
- Glycosylphosphatidylinositol-N-acetylglucosaminyltransferase complex: located in, IDA PMID:16162815
- Glycosylphosphatidylinositol-mannosyltransferase I complex: located in, NAS PMID:32156170
- Oligosaccharyltransferase complex A: located in, NAS PMID:31831667
- Signal peptidase complex, SEC11A variant: located in, IDA PMID:34388369
- Gamma-secretase complex, APH1B-PSEN1 variant: located in, NAS PMID:15274632
- ERLIN1 (ER lipid raft associated 1): is active in, IBA | located in, IDA PMID:16835267; IDA PMID:19240031; TAS; IEA
- Endoplasmic reticulum membrane complex, EMC9 variant: located in, NAS PMID:29242231
- PAT intramembrane chaperone complex: located in, IDA PMID:32814900
- SREBP-SCAP-INSIG sequestering complex, INSIG1-SREBF2 variant: located in, NAS PMID:12202038
- SREBP-SCAP-INSIG sequestering complex, INSIG2-SREBF2 variant: located in, NAS PMID:12202038
- VCP-DERL3 AAA ATPase complex: located in, NAS PMID:16449189
- Gamma-secretase complex, APH1A-PSEN2 variant: located in, NAS PMID:15274632
- Commander complex: located in, NAS PMID:34943955
- UDP-glucuronosyltransferase 1A9 complex, UGT1A9-1 variant: located in, IDA PMID:27857056
- BOS complex, NOMO2 variant: located in, NAS PMID:36261522
- UDP-glucuronosyltransferase 1A1 complex, UGT1A1-1-UGT2B7 variant: located in, IDA PMID:27857056
- UDP-glucuronosyltransferase 1A1 complex, UGT1A1-2-UGT2B7 variant: located in, IDA PMID:27857056
- Signal peptidase complex, SEC11C variant: located in, IDA PMID:34388369
- Gamma-secretase complex, APH1B-PSEN2 variant: located in, NAS PMID:15274632
- UDP-glucuronosyltransferase 1A1 complex, UGT1A9-UTG2B7 variant: located in, IDA PMID:27857056
- BOS complex, NOMO3 variant: located in, NAS PMID:36261522
- Serine palmitoyltransferase complex, SPTLC1-SPTLC2-SPTSSA variant: located in, NAS PMID:33558761
- Translocon-associated protein complex: located in, NAS PMID:36697828
- Serine palmitoyltransferase complex, SPTLC1-SPTLC2-SPTSSB variant: located in, NAS PMID:33558761
- Endoplasmic reticulum membrane complex, EMC8 variant: located in, NAS PMID:29242231
- Glycosylphosphatidylinsitol ethanolamine-phosphate transferase II complex: located in, NAS PMID:32156170
- Dolichol-phosphate mannosyltransferase complex: located in, NAS PMID:9724629
- SREBP-SCAP-INSIG sequestering complex, INSIG1-SREBF1 variant: located in, NAS PMID:12202038
- BOS complex, NOMO1 variant: located in, NAS PMID:36261522
- UDP-glucuronosyltransferase 1A1 complex, UGT1A1-1-UTG1A9-1 variant: located in, IDA PMID:27857056
- UDP-glucuronosyltransferase 1A1 complex, UGT1A1-2-UTG1A9-1 variant: located in, IDA PMID:27857056
- Glycosylphosphatidylinsitol ethanolamine-phosphate transferase III complex: located in, NAS PMID:32156170
- VCP-DERL2 AAA ATPase complex: located in, NAS PMID:16449189
- Dehydrodolichyl diphosphate synthase complex: located in, NAS PMID:32817466
- Serine palmitoyltransferase complex, SPTLC1-SPTLC3-SPTSSB variant: located in, NAS PMID:33558761
- Oligosaccharyltransferase complex B, TUCS3 variant: located in, NAS PMID:31831667
- VCP-DERL1 AAA ATPase complex: located in, NAS PMID:37831771
- Serine palmitoyltransferase complex, SPTLC1-SPTLC3-SPTSSA variant: located in, NAS PMID:33558761
- UDP-glucuronosyltransferase 1A1 complex, UGT1A1-1-UGT1A1-2 variant: located in, IDA PMID:17179145

Further genes annotated to more specific terms (67):
AFG2B, AKAP6, AQP8, ART1, B2M, CASQ1, CASQ2, CHERP, DHRS7C, DNAJA1, EPM2AIP1, ERLEC1, FAF1, FAF2, FAM8A1, FKBP1A, FKBP1B, FKBP1C, FTCD, GNRH1, HAS1, HAS3, HLA-E, HLA-F, HLA-H,
HRC, MACO1, MAP3K5, NAPEPLD, NOS1, NOS1AP, NPLOC4, PDIA3, PGRMC1, PI4KB, PIK3R1, RNF125, RP9, RPL27, RPS26, RPS28, RPS29, RYR1, RYR2, RYR3, SEC11B, SLC30A7, SPPL2A, SPPL2B, SRL,
SRP9, STRIT1, SUCO, SYNE2, THADA, TMEM38A, TMEM97, TRAF2, TRDN, TTYH1, UBA1, UBXN1, UBXN7, UFD1, UGT3A1, UGT3A2, ZC3H12A
